CREBBP (Homo sapiens): relations recorded in curated interaction databases (part 2 of 2)

CREBBP interacts with MAPK3 (BioGRID) [PMID 18443043, 29259132]; MAPKAPK3 (BIND) [PMID 15619633]; MAPT (BioGRID) [PMID 27383765]; MARF1 (IntAct/BioGRID) [PMID 27173435]; MARK2 (BioGRID) [PMID 35469920]; MARS1 (BIND) [PMID 15616580]; MBD2 (HPRD) [PMID 12665568]; MDC1 (BioGRID/HPRD) [PMID 16051665, 19826003]; MDM2 (BIND/BioGRID/HPRD) [PMID 9809062, 15013777, 15616580, 21149449, 22349818]; MECOM (BioGRID) [PMID 11568182]; MED1 (DIP/HPRD) [PMID 12189208, 16799563]; MED15 (DIP) [PMID 16799563]; MED21 (BioGRID) [PMID 9710619]; MED23 (IntAct/BioGRID) [PMID 25281560]; MED24 (HPRD) [PMID 12189208]; MED25 (BioGRID/HPRD) [PMID 17641689]; MED6 (DIP) [PMID 16799563]; MEIS1 (IntAct/BioGRID) [PMID 20541704]; MEN1 (BIND) [PMID 15808510]; METAP2 (BIND) [PMID 15616580]; MGMT (BioGRID/HPRD) [PMID 11564893]; MIER1 (BioGRID) [PMID 18721470]; MKNK1 (IntAct/BioGRID) [PMID 20936779]; MKRN2 (BIND) [PMID 15619633]; MLH1 (BIND) [PMID 15619633].
CREBBP interacts with MME (BIND) [PMID 15619633]; MMP1 (BIND) [PMID 15808510]; MOB1A (BioGRID) [PMID 35349706]; MRPL23 (BIND) [PMID 15808510]; MSH2 (BioGRID) [PMID 16051665]; MSH6 (BioGRID/HPRD) [PMID 16051665]; MSX1 (BioGRID/HPRD) [PMID 10215616]; MTDH (IntAct/BioGRID) [PMID 18316612, 26141861]; MTF1 (BioGRID) [PMID 18458062]; MYADM (BIND) [PMID 15829968]; MYB (IntAct/DIP/BioGRID/HPRD) [PMID 11073948, 12196545, 14761981, 16055500, 16799563, 23980173 and 1 more]; MYBL1 (DIP/BioGRID/HPRD) [PMID 9210395, 16055500]; MYBL2 (BIND/BioGRID/HPRD) [PMID 11423988, 15616580, 16055500]; MYC (IntAct/BioGRID/HPRD) [PMID 12776737, 16878156, 29467282, 35140242]; MYH9 (BioGRID) [PMID 16051665]; MYO1E (BioGRID) [PMID 32238831]; MYOD1 (IntAct/BioGRID/HPRD) [PMID 2176177, 9001254, 9659901, 10944526, 11463815, 12154097 and 2 more]; N4BP2 (BioGRID/HPRD) [PMID 12730195]; NAB2 (BIND) [PMID 15616580]; NAP1L1 (BIND/IntAct/HPRD) [PMID 11940655]; NCAM1 (BIND) [PMID 15808510]; NCOA1 (IntAct/BioGRID/HPRD) [PMID 9192892, 11003650, 11113179, 11971985, 12163591, 12189208 and 4 more]; NCOA2 (IntAct/BioGRID/HPRD) [PMID 9192892, 9430642, 11971985, 15657427, 15987788, 35831314]; NCOA3 (BIND/IntAct/BioGRID/HPRD) [PMID 8616895, 9192892, 9267036, 9346901, 11076796, 11823864 and 9 more]; NCOA6 (IntAct/BioGRID/HPRD) [PMID 10567404, 10866662, 11158331, 12189208, 12482968].
CREBBP interacts with NCOR1 (BioGRID) [PMID 17073437]; NCOR2 (BIND/BioGRID) [PMID 15616580, 17073437]; NDUFA3 (BIND) [PMID 15829968]; NEUROD1 (BioGRID) [PMID 20207472]; NEUROG1 (BioGRID/HPRD) [PMID 11239394]; NFATC1 (BioGRID) [PMID 27637333]; NFATC2 (IntAct/DIP/BioGRID) [PMID 9625762, 19060202]; NFATC4 (BioGRID/HPRD) [PMID 11514544]; NFE2 (BioGRID/HPRD) [PMID 11154691]; NFE2L2 (BioGRID) [PMID 11683914, 18241676, 19273602]; NFIA (IntAct/BioGRID/HPRD) [PMID 10085123, 35140242]; NFIB (IntAct/BioGRID) [PMID 35140242]; NFIC (HPRD) [PMID 10085123]; NFS1 (BIND) [PMID 15616580]; NFYA (BioGRID) [PMID 23908595]; NFYB (BioGRID) [PMID 20072153]; NISCH (IntAct/BioGRID) [PMID 27173435]; NKX2-1 (BioGRID/HPRD) [PMID 11076796, 11713256, 15449938]; NLK (BioGRID/HPRD) [PMID 14720327, 16055500]; NMI (IntAct) [PMID 9989503]; NONO (BioGRID) [PMID 35831314]; NOP56 (BIND) [PMID 15616580]; NPAS2 (BioGRID/HPRD) [PMID 14645221]; NPAT (BioGRID/HPRD) [PMID 15555599]; NPM1 (BioGRID) [PMID 17475621, 18443043].
CREBBP interacts with NR2F6 (BIND) [PMID 15829968]; NR3C1 (BioGRID) [PMID 9590696, 9649342, 20018896, 25511704, 31182584]; NR3C2 (BioGRID) [PMID 25707758]; NR5A1 (BioGRID) [PMID 10628748]; NTS (BIND) [PMID 15616580]; NUP35 (BioGRID) [PMID 32344865]; NUP98 (BIND/BioGRID/HPRD) [PMID 9858599, 15808510, 16651408]; OAZ1 (BIND) [PMID 15829968]; OGT (BioGRID) [PMID 32238831]; ONECUT1 (BioGRID/HPRD) [PMID 10811635, 12509444]; PAN2 (IntAct/BioGRID) [PMID 27173435]; PAPOLA (BioGRID) [PMID 17172643]; PAPPA (BioGRID) [PMID 32238831]; PARP1 (BioGRID) [PMID 16204234, 25306110, 34555594, 35831314]; PAX5 (BIND/HPRD) [PMID 11799127]; PAX6 (IntAct/BioGRID) [PMID 32238831, 35140242]; PAX7 (IntAct/BioGRID) [PMID 35140242]; PAX8 (IntAct/BioGRID) [PMID 35140242]; PBX1 (BioGRID) [PMID 11585930]; PC (BIND) [PMID 15808510]; PCGF3 (IntAct/BioGRID) [PMID 27173435]; PCMT1 (HPRD) [PMID 11912212]; PCNA (BioGRID) [PMID 24939902]; PELP1 (BioGRID) [PMID 11481323]; PFDN5 (BIND) [PMID 15616580].
CREBBP interacts with PHLDA1 (BioGRID) [PMID 32238831]; PHOX2A (BioGRID/HPRD) [PMID 10644760]; PHOX2B (BioGRID) [PMID 19191321]; PIAS1 (BioGRID/HPRD) [PMID 15957955, 28680062]; PIAS2 (BioGRID) [PMID 28680062]; PIAS3 (BioGRID/HPRD) [PMID 14691252, 28680062]; PIN1 (BIND) [PMID 15829968]; PLAGL1 (BioGRID) [PMID 16809786]; PLCB1 (BIND) [PMID 15616580]; PLEKHB1 (BIND) [PMID 15808510]; PML (BioGRID/HPRD) [PMID 10077561, 10610177, 12622724, 17239008, 17475621, 18443043 and 2 more]; PNKP (BIND/BioGRID) [PMID 15829968, 30994454]; POLR1E (BioGRID) [PMID 24207024]; POLR2A (BioGRID) [PMID 9710619, 30994454, 35831314]; POPDC2 (BIND) [PMID 15619633]; POT1 (BioGRID) [PMID 20811636]; POU1F1 (BioGRID/HPRD) [PMID 9751061]; POU2F3 (BioGRID/HPRD) [PMID 11429405]; PPARA (IntAct/HPRD) [PMID 12189208, 21775429]; PPARD (IntAct) [PMID 21775429]; PPARG (BIND/IntAct/BioGRID/HPRD) [PMID 10075656, 10339548, 10622252, 10848596, 11877444, 15056000 and 7 more]; PPARGC1A (BioGRID/HPRD) [PMID 10558993, 12189208]; PPP1CA (BioGRID) [PMID 29669786]; PPP1CC (BioGRID) [PMID 30344098]; PPP1R13L (BioGRID) [PMID 25675294].
CREBBP interacts with PPP1R8 (BioGRID) [PMID 28680062]; PPP2R2A (BioGRID) [PMID 28680062]; PRCP (BIND) [PMID 15808510]; PRKCD (HPRD) [PMID 11463380]; PRLR (BioGRID) [PMID 20962278]; PROX1 (HPRD) [PMID 11943779]; PSMC4 (BIND) [PMID 15829968]; PSMC5 (BioGRID) [PMID 18662994]; PSME3 (BioGRID) [PMID 23612972]; PTMA (BioGRID/HPRD) [PMID 11897665]; PTMS (BioGRID) [PMID 16150697]; PTOV1 (BioGRID) [PMID 17641689, 24684754]; PTPN1 (BIND) [PMID 15616580]; PTPRF (BioGRID) [PMID 28680062]; PTPRG (BIND) [PMID 15619633]; PXK (BIND) [PMID 15619633]; PYCR1 (BioGRID) [PMID 31108370]; PYGM (BIND) [PMID 15808510]; PYGO2 (BioGRID) [PMID 19555349]; QPCTL (BIND) [PMID 15829968]; RAD23A (BioGRID) [PMID 11196199]; RAD50 (BioGRID) [PMID 32238831]; RARA (BioGRID/HPRD) [PMID 8616895, 17475621, 18443043]; RARB (BIND) [PMID 15619633]; RASAL1 (BIND) [PMID 15616580].
CREBBP interacts with RASGRP2 (BIND) [PMID 15808510]; RB1CC1 (BioGRID) [PMID 36394358]; RBBP4 (BioGRID/HPRD) [PMID 10866654]; RBBP5 (BioGRID) [PMID 27566588]; RBBP7 (BioGRID) [PMID 10866654]; RBCK1 (HPRD) [PMID 15833741]; RBL1 (BIND) [PMID 15616580, 15808510]; RBM24 (BioGRID) [PMID 32238831]; RBM39 (BIND) [PMID 15616580]; RBM5 (BioGRID) [PMID 32238831]; RBMS3 (BIND) [PMID 15619633]; RBPJ (BioGRID) [PMID 35831314]; RBSN (BIND) [PMID 15619633]; REL (BioGRID) [PMID 19948376]; RELA (BIND/IntAct/BioGRID/HPRD) [PMID 9096323, 9548485, 9659924, 9806899, 10235267, 10454579 and 20 more]; RFK (BioGRID) [PMID 32238831]; RFPL3 (BioGRID) [PMID 26318425]; RNF111 (BioGRID) [PMID 28680062]; RNF7 (BioGRID) [PMID 32238831]; RO60 (BioGRID) [PMID 35831314]; RORA (BioGRID) [PMID 36114756]; RORC (IntAct) [PMID 20203100]; RPA2 (IntAct/BioGRID) [PMID 17525332]; RPL23A (BIND) [PMID 15619633]; RPL3 (BioGRID) [PMID 28680062].
CREBBP interacts with RPL35 (BioGRID) [PMID 28680062]; RPS20 (BioGRID) [PMID 32238831]; RPS27A (DIP) [PMID 19805293]; RPS6KA1 (BioGRID/HPRD) [PMID 8756728, 12540838, 15929978]; RPS6KA2 (BioGRID) [PMID 8756728]; RPS6KA3 (BioGRID/HPRD) [PMID 11564891]; RPS6KA5 (BioGRID/HPRD) [PMID 12569367]; RPS9 (BIND) [PMID 15829968]; RRM1 (BIND) [PMID 15808510]; RUNX1 (IntAct/BioGRID) [PMID 15331439, 16917507]; RUNX2 (BioGRID) [PMID 18321663]; RUVBL1 (IntAct/DIP/BioGRID) [PMID 18087039]; RXRA (BIND/BioGRID/HPRD) [PMID 8616895, 15056000, 20207472]; RXRG (HPRD) [PMID 8616895]; SARS2 (BIND) [PMID 15829968]; SCHIP1 (BIND) [PMID 15619633]; SEMA3B (BioGRID) [PMID 32238831]; SEPTIN3 (BioGRID) [PMID 32238831]; SERTAD1 (BioGRID/HPRD) [PMID 12736710]; SERTAD2 (HPRD) [PMID 16098148]; SERTAD3 (HPRD) [PMID 16098148]; SETD1A (BioGRID) [PMID 16061203]; SETDB1 (BioGRID) [PMID 28680062]; SF1 (BIND) [PMID 15808510]; SH3GL1 (BioGRID/HPRD) [PMID 15752756, 17891136].
CREBBP interacts with SHQ1 (BIND) [PMID 15619633]; SIGLEC12 (BIND) [PMID 15829968]; SLC1A2 (BIND) [PMID 15808510]; SLC1A4 (BioGRID) [PMID 32238831]; SLC3A2 (BIND) [PMID 15808510]; SLC6A5 (BIND) [PMID 15808510]; SLCO4A1 (BIND) [PMID 15616580]; SLX4 (BioGRID) [PMID 37071664]; SMAD1 (BioGRID/HPRD) [PMID 10673036, 11239394, 33323411]; SMAD2 (BIND/IntAct/BioGRID) [PMID 9679056, 15231748, 15750622, 16751102, 17283070, 18003620 and 4 more]; SMAD3 (BIND/BioGRID/HPRD) [PMID 9679056, 9679060, 10497242, 14691252, 15467747, 15750622 and 8 more]; SMAD4 (BioGRID/HPRD) [PMID 9679056, 9679060, 25514493, 35831314]; SMARCA2 (BioGRID) [PMID 21079652, 35831314]; SMARCA4 (BioGRID) [PMID 19448667, 35831314]; SMARCB1 (BioGRID) [PMID 9710619, 35831314]; SMARCC1 (BioGRID) [PMID 35831314]; SMARCC2 (BioGRID) [PMID 35831314]; SMG7 (BioGRID) [PMID 29395067]; SNAI1 (IntAct/BioGRID) [PMID 25314079, 32494626, 34855201]; SNAI2 (BioGRID) [PMID 32737855]; SNAPC5 (BioGRID) [PMID 32238831]; SND1 (BioGRID/HPRD) [PMID 15695802]; SNIP1 (BioGRID/HPRD) [PMID 10887155]; SNRNP200 (BioGRID) [PMID 32238831]; SNRPA (BIND) [PMID 15829968].
CREBBP interacts with SNRPD2 (BIND) [PMID 15829968]; SNRPF (BIND) [PMID 15616580]; SOAT2 (BIND) [PMID 15616580]; SOS2 (BioGRID) [PMID 32238831]; SOWAHA (IntAct/BioGRID) [PMID 27173435]; SOX4 (IntAct/DIP) [PMID 19234109]; SOX7 (IntAct) [PMID 35016035]; SOX9 (IntAct/BioGRID/HPRD) [PMID 12732631, 35140242]; SP1 (BIND/BioGRID) [PMID 15616580, 16050810, 16734381, 20072153, 22266860, 25294805]; SP100 (BioGRID) [PMID 28680062]; SP3 (BioGRID) [PMID 16734381]; SP7 (IntAct/BioGRID) [PMID 35140242]; SPAG4 (BIND) [PMID 15616580]; SPI1 (BIND/HPRD) [PMID 10050886, 15808510]; SPIB (HPRD) [PMID 11864910]; SPTAN1 (BioGRID) [PMID 32238831]; SPTBN4 (BIND) [PMID 15829968]; SRC (BIND/BioGRID) [PMID 15615775, 15616580, 22364282, 35831314]; SRCAP (BioGRID/HPRD) [PMID 10347196, 11581372]; SREBF1 (IntAct/DIP/BioGRID/HPRD) [PMID 8918891, 9651391, 9765204, 10235267, 16799563]; SREBF2 (IntAct/DIP/BioGRID/HPRD) [PMID 8918891, 16799563, 25368385]; SRF (BioGRID) [PMID 9388250, 12622724]; SS18L1 (BioGRID/HPRD) [PMID 14716005]; SSR3 (BIND) [PMID 15619633]; STAT1 (BIND/BioGRID/HPRD) [PMID 8986769, 9037008, 15695802, 15894584, 16481475, 19915063 and 2 more].
CREBBP interacts with STAT2 (IntAct/BioGRID/HPRD) [PMID 8848048, 28514442, 28707474, 33961781]; STAT3 (BIND/BioGRID/HPRD) [PMID 11239394, 11773079, 15649887, 15653507, 16414977]; STAT4 (HPRD) [PMID 14660657]; STAT5A (IntAct) [PMID 9989503]; STAT5B (IntAct) [PMID 9989503]; STAT6 (BioGRID/HPRD) [PMID 11574547, 15695802, 31554795]; SUMO1 (IntAct/BioGRID) [PMID 23395904, 27129204, 28630323]; SUPT6H (BioGRID) [PMID 35831314]; SUV39H1 (HPRD) [PMID 11252719]; SYT1 (BioGRID) [PMID 32238831]; SYT8 (BIND) [PMID 15808510]; TACC2 (BIND/BioGRID/HPRD) [PMID 14767476]; TADA3 (BIND) [PMID 15619633]; TAF6L (BioGRID) [PMID 18400184]; TAL1 (IntAct/BioGRID) [PMID 35140242]; TBC1D17 (BIND) [PMID 15829968]; TBK1 (IntAct) [PMID 24696485]; TBP (BioGRID) [PMID 8995708]; TBX21 (IntAct/DIP/BioGRID) [PMID 17075044]; TBX3 (BIND) [PMID 15616580]; TBXA2R (BIND) [PMID 15829968]; TBXT (IntAct/BioGRID) [PMID 35140242]; TCF12 (BIND/BioGRID) [PMID 15333839]; TCF3 (BioGRID/HPRD) [PMID 12435739, 15507449, 22207202, 22387215, 32098872]; TCN1 (BIND) [PMID 15808510].
CREBBP interacts with TDG (BioGRID) [PMID 11864601, 17060459, 24394593, 24532795, 24748645, 28680062]; TEAD1 (IntAct/BioGRID) [PMID 35140242]; TERF2IP (BioGRID) [PMID 34079125]; TFAP2B (BioGRID) [PMID 25294805]; TFDP1 (BioGRID) [PMID 8932363, 25368385]; TFF1 (BIND) [PMID 10490106]; TFPT (BIND) [PMID 15829968]; TGFB1 (BIND) [PMID 15829968]; TGFBR2 (BIND) [PMID 15619633]; TGM1 (BioGRID) [PMID 33961781]; TGM3 (BIND) [PMID 15616580]; TGS1 (BioGRID/HPRD) [PMID 11912212, 12189208]; TH (BioGRID) [PMID 22539306]; THRA (HPRD) [PMID 8616895]; TIAL1 (BioGRID) [PMID 32238831]; TIAM1 (BioGRID) [PMID 32238831]; TIPARP (BioGRID) [PMID 35439318]; TLE3 (BioGRID) [PMID 26344197, 37689310]; TLR2 (BioGRID) [PMID 17126870]; TLX1 (IntAct/BioGRID) [PMID 35140242]; TM4SF4 (BIND) [PMID 15619633]; TMEM41B (BIND) [PMID 15808510]; TOPBP1 (BIND) [PMID 15619633]; TOPORS (BioGRID) [PMID 28680062]; TP53 (BIND/IntAct/DIP/BioGRID/HPRD) [PMID 9194564, 9288775, 10196247, 10473588, 10551785, 10648616 and 28 more].
CREBBP interacts with TP53BP1 (IntAct/BioGRID) [PMID 29656893]; TP53BP2 (BioGRID) [PMID 32238831]; TP73 (BIND/BioGRID/HPRD) [PMID 10648616, 11279015]; TPRKB (BioGRID) [PMID 35831314]; TRERF1 (BioGRID/HPRD) [PMID 11349124]; TREX1 (BIND) [PMID 15619633]; TRIM21 (IntAct) [PMID 11971985]; TRIM24 (BioGRID) [PMID 31554795]; TRIM25 (BioGRID) [PMID 29117863]; TRIM28 (BioGRID) [PMID 20508149]; TRIM33 (BioGRID) [PMID 35831314]; TRIM5 (BIND) [PMID 15808510]; TRIM6 (BIND) [PMID 15808510]; TRIP10 (HPRD) [PMID 15752756]; TRIP4 (BioGRID/HPRD) [PMID 10454579]; TRMT6 (BIND) [PMID 15616580]; TSEN34 (BIND) [PMID 15829968]; TSPAN32 (BIND) [PMID 15808510]; TSPYL2 (BioGRID) [PMID 24413569]; TTYH1 (BIND) [PMID 15829968]; TUBB (BioGRID) [PMID 32238831]; TXNDC11 (IntAct/BioGRID) [PMID 26186194, 28514442, 33961781]; UBA52 (DIP) [PMID 19805293]; UBB (DIP) [PMID 19805293]; UBC (IntAct/DIP) [PMID 19805293].
CREBBP interacts with UBE2D1 (BioGRID) [PMID 19805293]; UBE2I (IntAct/BioGRID) [PMID 22227369, 23395904, 28630323, 28680062]; UBE2S (BioGRID) [PMID 26344197]; UBTF (HPRD) [PMID 11106745]; UIMC1 (BioGRID) [PMID 28680062]; UQCC1 (BIND) [PMID 15616580]; USP14 (BioGRID) [PMID 28611184, 31594848]; USP7 (IntAct/BioGRID) [PMID 22810585, 27934968]; UVRAG (BIND) [PMID 15808510]; VAT1L (BioGRID) [PMID 32238831]; VDR (BioGRID/HPRD) [PMID 10224118, 10406465, 16434701]; VHL (BIND) [PMID 15619633]; VIRMA (BioGRID) [PMID 29507755]; WAS (BioGRID) [PMID 32238831]; WDR5 (BioGRID) [PMID 19660582]; WDR77 (BioGRID) [PMID 30282801]; WEE1 (BIND) [PMID 15808510]; WNK1 (BIND) [PMID 15616580]; WRN (IntAct/BioGRID) [PMID 18203716]; WT1 (HPRD) [PMID 11278547]; XAB2 (BIND) [PMID 15829968]; XAF1 (BioGRID) [PMID 18362468]; XRCC6 (BioGRID) [PMID 9488450, 15023334]; YTHDF2 (BioGRID) [PMID 32238831]; YWHAH (HPRD) [PMID 11266503].
CREBBP interacts with YY1 (BioGRID) [PMID 16878156]; ZBTB17 (HPRD) [PMID 15752756]; ZBTB2 (BioGRID) [PMID 16051665]; ZCCHC12 (BioGRID) [PMID 19416967]; ZCCHC7 (BioGRID) [PMID 28680062]; ZEB1 (BioGRID) [PMID 12743039]; ZHX1 (BioGRID) [PMID 28680062]; ZMYM2 (BioGRID) [PMID 28680062]; ZMYM5 (BioGRID) [PMID 28680062]; ZNF106 (BioGRID) [PMID 28680062, 32238831]; ZNF302 (BIND) [PMID 15829968]; ZNF451 (BioGRID) [PMID 28680062]; ZNF610 (BIND) [PMID 15829968]; ZNF613 (BIND) [PMID 15829968]; ZNF639 (BioGRID/HPRD) [PMID 16051665]; ZNF880 (BIND) [PMID 15829968]; ZNFX1 (BioGRID) [PMID 28680062]; ZPR1 (BIND) [PMID 15808510].
CREBBP is in a complex with ARID1A (CORUM) [PMID 8995708, 9584200]; ARID1B (CORUM) [PMID 16751102]; CAMK2D (CORUM) [PMID 15607978]; CCNC (CORUM) [PMID 9710619]; CDK7 (CORUM) [PMID 15546612]; CDK8 (CORUM) [PMID 9710619]; CHUK (CORUM) [PMID 11971985]; CTNNB1 (CORUM) [PMID 15782138]; EP300 (CORUM) [PMID 8995708, 9267036, 9584200, 15546612]; ERCC3 (CORUM) [PMID 9710619]; FOXO3 (CORUM) [PMID 22474372]; GTF2B (CORUM) [PMID 9710619]; GTF2F1 (CORUM) [PMID 9710619]; GTF2H3 (CORUM) [PMID 9710619]; H3C1 (CORUM) [PMID 15607978]; H3C10 (CORUM) [PMID 15607978]; H3C11 (CORUM) [PMID 15607978]; H3C12 (CORUM) [PMID 15607978]; H3C2 (CORUM) [PMID 15607978]; H3C3 (CORUM) [PMID 15607978]; H3C4 (CORUM) [PMID 15607978]; H3C6 (CORUM) [PMID 15607978]; H3C7 (CORUM) [PMID 15607978]; H3C8 (CORUM) [PMID 15607978]; H4C1 (CORUM) [PMID 15607978].
CREBBP is in a complex with H4C11 (CORUM) [PMID 15607978]; H4C12 (CORUM) [PMID 15607978]; H4C13 (CORUM) [PMID 15607978]; H4C14 (CORUM) [PMID 15607978]; H4C15 (CORUM) [PMID 15607978]; H4C16 (CORUM) [PMID 15607978]; H4C2 (CORUM) [PMID 15607978]; H4C3 (CORUM) [PMID 15607978]; H4C4 (CORUM) [PMID 15607978]; H4C5 (CORUM) [PMID 15607978]; H4C6 (CORUM) [PMID 15607978]; H4C8 (CORUM) [PMID 15607978]; H4C9 (CORUM) [PMID 15607978]; HES1 (CORUM) [PMID 15607978]; IKBKB (CORUM) [PMID 11971985]; IKBKG (CORUM) [PMID 11971985]; KAT2B (CORUM) [PMID 9267036, 9659901, 9710619, 15607978]; MED21 (CORUM) [PMID 9710619]; MYOD1 (CORUM) [PMID 9659901]; NCOA1 (CORUM) [PMID 11971985]; NCOA2 (CORUM) [PMID 11971985]; NCOA3 (CORUM) [PMID 9267036, 11971985, 16751102]; NONO (CORUM) [PMID 15607978]; PARP1 (CORUM) [PMID 15607978]; POLR2A (CORUM) [PMID 9710619, 15546612, 15607978].
CREBBP is in a complex with RARA (CORUM) [PMID 8616895]; RBPJ (CORUM) [PMID 15546612]; RO60 (CORUM) [PMID 11971985]; RXRA (CORUM) [PMID 8616895]; SMAD1 (CORUM) [PMID 10232991, 10673036, 11752591, 17719560]; SMAD2 (CORUM) [PMID 11752591, 16751102, 17283070, 17719560]; SMAD3 (CORUM) [PMID 11752591, 16751102, 17283070, 17719560]; SMAD4 (CORUM) [PMID 10232991, 11752591, 16751102, 17283070, 17719560]; SMARCA2 (CORUM) [PMID 9710619]; SMARCA4 (CORUM) [PMID 9584200, 9710619, 16751102]; SMARCB1 (CORUM) [PMID 9584200, 9710619]; SMARCC1 (CORUM) [PMID 9584200, 16751102]; SMARCC2 (CORUM) [PMID 9584200, 16751102]; SRC (CORUM) [PMID 15607978]; STAT1 (CORUM) [PMID 8986769]; SUPT6H (CORUM) [PMID 15546612]; TCF4 (CORUM) [PMID 15782138]; TRIM33 (CORUM) [PMID 16751102].